Phenotype: abnormal mitotic cell cycle arrest with condensed chromosomes, septated cell with 1C DNA content per nucleus
Species: Schizosaccharomyces pombe
Database: PomBase single-locus phenotype annotations
Description: A cellular process phenotype in which progression through the mitotic cell cycle is arrested when cells have condensed chromosomes, a single, normally located septum, and 1C DNA content in each nucleus, under conditions where arrest does not normally occur.
Identifier: FYPO:0003979
Synonyms: abnormal cell cycle arrest with condensed chromosomes, septated cell with 1C DNA content per nucleus during mitotic cell cycle; abnormal mitotic cell cycle arrest with condensed chromosomes, septated cell with 1C DNA content per nucleus during vegetative growth; abnormal mitotic cell cycle arrest with condensed chromosomes, septated cell with 1C nuclei
Parent terms: is a abnormal mitotic cell cycle arrest with condensed chromosomes, septated cell

Genes whose perturbation gives this phenotype (2):
- mog1 (Ran GTPase-binding protein Mog1): mog1-1 (amino_acid_mutation, Not assayed or wild type, Flow cytometry data) PMID:11290708
- pim1 (RCC1 family Ran GEF): pim1-d1 (unknown, Not assayed or wild type, microscopy) PMID:7877997
